Cell type: Keratinocytes, Ear
Species: Mus musculus
Database: singleCellBase
Papers: Defective Tmprss3-Associated Hair Cell Degeneration in Inner Ear Organoids
Tissue: Ear

Markers, PMID 31204303 (1):
Cxcl13
